Organism: Gallus gallus
Source: Gene Ontology annotations
Aspect: cellular component
Evidence codes: IBA biological aspect of ancestor; IEA electronic annotation

Genes annotated directly (4):
- CD247 (CD247 molecule): part of, IBA; IEA
- CD3D (CD3 delta subunit of T-cell receptor complex): part of, IBA; IEA
- CD3E (CD3 epsilon subunit of T-cell receptor complex): part of, IBA; IEA
- PTPN6 (protein tyrosine phosphatase non-receptor type 6): part of, IEA

GO term: alpha-beta T cell receptor complex
A T cell receptor complex in which the TCR heterodimer comprises alpha and beta chains, associated with the CD3 complex; recognizes a complex consisting of an antigen-derived peptide bound to a class I or class II MHC protein.
Identifier: GO:0042105
Synonyms: alpha-beta T lymphocyte receptor complex; alpha-beta T-cell receptor complex; alpha-beta T-lymphocyte receptor complex; alpha-beta TCR complex
Parent terms: is a T cell receptor complex
